Organism: Arabidopsis thaliana
Source: Plant Cistrome DAP-seq (O'Malley et al. 2016) (part 2 of 3)
Assay: DAP-seq on native, methylated leaf genomic DNA
Peaks: 19291
Target rule: peak summit from 1,000 bp upstream to 200 bp downstream of the gene start

Genes with a peak near their start, continued:
AT3G08620, AT3G08660, AT3G08762, AT3G09010, AT3G09040, AT3G09050, AT3G09120, AT3G09130, AT3G09140, AT3G09160, AT3G09162, AT3G09340, AT3G09360, AT3G09380, AT3G09440, AT3G09505, AT3G09540, AT3G09550, AT3G09570, AT3G09800, AT3G09980, AT3G10015, AT3G10040, AT3G10130, AT3G10180,
AT3G10185, AT3G10190, AT3G10330, AT3G10350, AT3G10526, AT3G10585, AT3G10760, AT3G10790, AT3G10880, AT3G10915, AT3G10930, AT3G10986, AT3G11210, AT3G11230, AT3G11390, AT3G11402, AT3G11405, AT3G11420, AT3G11490, AT3G11600, AT3G11680, AT3G11690, AT3G11740, AT3G11760, AT3G11773,
AT3G11850, AT3G11860, AT3G11880, AT3G11930, AT3G12040, AT3G12180, AT3G12190, AT3G12345, AT3G12350, AT3G12470, AT3G12730, AT3G12760, AT3G12835, AT3G12840, AT3G12915, AT3G12950, AT3G13000, AT3G13010, AT3G13061, AT3G13062, AT3G13180, AT3G13190, AT3G13277, AT3G13310, AT3G13433,
AT3G13480, AT3G13560, AT3G13594, AT3G13610, AT3G13630, AT3G13650, AT3G13660, AT3G13662, AT3G13680, AT3G13700, AT3G13740, AT3G13770, AT3G13800, AT3G13820, AT3G13880, AT3G13898, AT3G13910, AT3G13930, AT3G13980, AT3G13990, AT3G14170, AT3G14172, AT3G14185, AT3G14190, AT3G14205,
AT3G14260, AT3G14360, AT3G14410, AT3G14430, AT3G14431, AT3G14475, AT3G14480, AT3G14595, AT3G14780, AT3G14840, AT3G14860, AT3G14880, AT3G15260, AT3G15300, AT3G15350, AT3G15357, AT3G15380, AT3G15420, AT3G15430, AT3G15530, AT3G15578, AT3G15610, AT3G15650, AT3G15690, AT3G15740,
AT3G15750, AT3G15800, AT3G15810, AT3G15970, AT3G15980, AT3G16010, AT3G16020, AT3G16060, AT3G16070, AT3G16160, AT3G16180, AT3G16220, AT3G16230, AT3G16280, AT3G16330, AT3G16350, AT3G16530, AT3G16560, AT3G16565, AT3G16580, AT3G16660, AT3G16800, AT3G16820, AT3G16880, AT3G16940,
AT3G16970, AT3G17080, AT3G17120, AT3G17155, AT3G17190, AT3G17261, AT3G17265, AT3G17270, AT3G17340, AT3G17370, AT3G17380, AT3G17400, AT3G17410, AT3G17490, AT3G17500, AT3G17550, AT3G17560, AT3G17580, AT3G17740, AT3G17750, AT3G17800, AT3G17920, AT3G17940, AT3G17950, AT3G18020,
AT3G18050, AT3G18180, AT3G18230, AT3G18420, AT3G18450, AT3G18470, AT3G18500, AT3G18640, AT3G18670, AT3G18680, AT3G18773, AT3G18900, AT3G18930, AT3G18940, AT3G19030, AT3G19035, AT3G19055, AT3G19070, AT3G19085, AT3G19100, AT3G19330, AT3G19370, AT3G19460, AT3G19500, AT3G19540,
AT3G19550, AT3G19680, AT3G19790, AT3G19800, AT3G19850, AT3G20155, AT3G20200, AT3G20260, AT3G20270, AT3G20380, AT3G20450, AT3G20490, AT3G20557, AT3G20730, AT3G20760, AT3G20898, AT3G20920, AT3G20930, AT3G21080, AT3G21140, AT3G21215, AT3G21338, AT3G21390, AT3G21410, AT3G21540,
AT3G21610, AT3G21620, AT3G21650, AT3G21710, AT3G21770, AT3G21810, AT3G21910, AT3G21940, AT3G21950, AT3G22022, AT3G22070, AT3G22072, AT3G22080, AT3G22090, AT3G22100, AT3G22104, AT3G22220, AT3G22260, AT3G22270, AT3G22275, AT3G22440, AT3G22520, AT3G22580, AT3G22600, AT3G22620,
AT3G22720, AT3G22723, AT3G22800, AT3G22810, AT3G22850, AT3G22870, AT3G22968, AT3G22970, AT3G23145, AT3G23160, AT3G23170, AT3G23172, AT3G23190, AT3G23200, AT3G23300, AT3G23360, AT3G23390, AT3G23420, AT3G23930, AT3G23940, AT3G23955, AT3G23960, AT3G24110, AT3G24180, AT3G24210,
AT3G24250, AT3G24330, AT3G24420, AT3G24518, AT3G24535, AT3G24610, AT3G24700, AT3G25030, AT3G25090, AT3G25120, AT3G25130, AT3G25150, AT3G25190, AT3G25200, AT3G25210, AT3G25233, AT3G25240, AT3G25460, AT3G25470, AT3G25577, AT3G25580, AT3G25590, AT3G25597, AT3G25610, AT3G25640,
AT3G25660, AT3G25670, AT3G25700, AT3G25727, AT3G25750, AT3G25790, AT3G25795, AT3G26020, AT3G26380, AT3G26430, AT3G26440, AT3G26460, AT3G26470, AT3G26510, AT3G26511, AT3G26560, AT3G26561, AT3G26670, AT3G26747, AT3G26750, AT3G26760, AT3G26820, AT3G26860, AT3G26935, AT3G26950,
AT3G27025, AT3G27027, AT3G27040, AT3G27050, AT3G27150, AT3G27230, AT3G27290, AT3G27320, AT3G27330, AT3G27340, AT3G27350, AT3G27390, AT3G27400, AT3G27416, AT3G27420, AT3G27570, AT3G27590, AT3G27700, AT3G27809, AT3G27835, AT3G28040, AT3G28155, AT3G28216, AT3G28220, AT3G28243,
AT3G28250, AT3G28280, AT3G28310, AT3G28330, AT3G28540, AT3G28550, AT3G28580, AT3G28600, AT3G28610, AT3G28620, AT3G28700, AT3G28710, AT3G28715, AT3G28760, AT3G28770, AT3G28820, AT3G28870, AT3G28925, AT3G29034, AT3G29050, AT3G29080, AT3G29130, AT3G29255, AT3G29431, AT3G29633,
AT3G29797, AT3G29830, AT3G30220, AT3G30230, AT3G30235, AT3G30247, AT3G30280, AT3G30345, AT3G30391, AT3G30841, AT3G32036, AT3G32040, AT3G32130, AT3G32160, AT3G32180, AT3G32940, AT3G32980, AT3G33187, AT3G41761, AT3G42130, AT3G42155, AT3G42160, AT3G42660, AT3G42830, AT3G42850,
AT3G42860, AT3G42870, AT3G42940, AT3G43220, AT3G43250, AT3G43402, AT3G43430, AT3G43431, AT3G43490, AT3G43610, AT3G43623, AT3G43750, AT3G43833, AT3G43900, AT3G43960, AT3G44080, AT3G44090, AT3G44150, AT3G44160, AT3G44171, AT3G44220, AT3G44280, AT3G44440, AT3G44690, AT3G44716,
AT3G44780, AT3G44783, AT3G44800, AT3G44820, AT3G44830, AT3G44955, AT3G44960, AT3G44970, AT3G45160, AT3G45210, AT3G45230, AT3G45248, AT3G45252, AT3G45275, AT3G45285, AT3G45330, AT3G45390, AT3G45400, AT3G45430, AT3G45460, AT3G45555, AT3G45570, AT3G45810, AT3G45851, AT3G45990,
AT3G46190, AT3G46240, AT3G46300, AT3G46420, AT3G46570, AT3G46690, AT3G46700, AT3G46720, AT3G46875, AT3G46880, AT3G46990, AT3G47120, AT3G47130, AT3G47150, AT3G47200, AT3G47210, AT3G47380, AT3G47400, AT3G47560, AT3G47570, AT3G47800, AT3G48030, AT3G48060, AT3G48180, AT3G48185,
AT3G48208, AT3G48220, AT3G48230, AT3G48275, AT3G48390, AT3G48420, AT3G48440, AT3G48480, AT3G48510, AT3G48540, AT3G48550, AT3G48840, AT3G48970, AT3G48980, AT3G49115, AT3G49142, AT3G49150, AT3G49210, AT3G49307, AT3G49350, AT3G49440, AT3G49450, AT3G49480, AT3G49540, AT3G49650,
AT3G49790, AT3G49796, AT3G49800, AT3G49810, AT3G49820, AT3G49930, AT3G49950, AT3G49960, AT3G50020, AT3G50040, AT3G50120, AT3G50180, AT3G50200, AT3G50350, AT3G50380, AT3G50390, AT3G50505, AT3G50650, AT3G50665, AT3G50695, AT3G50780, AT3G50800, AT3G50808, AT3G50810, AT3G50845,
AT3G50860, AT3G50880, AT3G50910, AT3G51057, AT3G51070, AT3G51075, AT3G51130, AT3G51180, AT3G51210, AT3G51290, AT3G51320, AT3G51325, AT3G51340, AT3G51350, AT3G51620, AT3G51632, AT3G51670, AT3G51720, AT3G51750, AT3G51870, AT3G51950, AT3G52230, AT3G52240, AT3G52250, AT3G52260,
AT3G52285, AT3G52330, AT3G52360, AT3G52480, AT3G52490, AT3G52510, AT3G52520, AT3G52580, AT3G52610, AT3G52740, AT3G52800, AT3G52900, AT3G52905, AT3G52920, AT3G53010, AT3G53065, AT3G53070, AT3G53190, AT3G53380, AT3G53390, AT3G53580, AT3G53690, AT3G53950, AT3G54080, AT3G54120,
AT3G54150, AT3G54160, AT3G54210, AT3G54270, AT3G54290, AT3G54390, AT3G54400, AT3G54410, AT3G54500, AT3G54510, AT3G54550, AT3G54570, AT3G54630, AT3G54680, AT3G54740, AT3G54760, AT3G54780, AT3G54830, AT3G54925, AT3G55050, AT3G55080, AT3G55240, AT3G55410, AT3G55430, AT3G55650,
AT3G55677, AT3G55720, AT3G55780, AT3G55890, AT3G55930, AT3G55940, AT3G55960, AT3G56230, AT3G56370, AT3G56408, AT3G56430, AT3G56480, AT3G56520, AT3G56540, AT3G56570, AT3G56720, AT3G56730, AT3G56760, AT3G56810, AT3G56930, AT3G57010, AT3G57072, AT3G57120, AT3G57160, AT3G57200,
AT3G57250, AT3G57400, AT3G57450, AT3G57460, AT3G57590, AT3G57600, AT3G57640, AT3G57710, AT3G57720, AT3G57780, AT3G57830, AT3G57930, AT3G57940, AT3G57950, AT3G58000, AT3G58035, AT3G58210, AT3G58230, AT3G58290, AT3G58310, AT3G58320, AT3G58420, AT3G58630, AT3G58660, AT3G58670,
AT3G58720, AT3G58730, AT3G58760, AT3G58770, AT3G58800, AT3G58877, AT3G58880, AT3G58890, AT3G59020, AT3G59040, AT3G59070, AT3G59150, AT3G59210, AT3G59230, AT3G59300, AT3G59320, AT3G59340, AT3G59350, AT3G59370, AT3G59440, AT3G59450, AT3G59460, AT3G59540, AT3G59570, AT3G59580,
AT3G59590, AT3G59610, AT3G59620, AT3G59660, AT3G59670, AT3G59680, AT3G59730, AT3G59740, AT3G59750, AT3G59765, AT3G59926, AT3G60075, AT3G60080, AT3G60310, AT3G60320, AT3G60450, AT3G60520, AT3G60680, AT3G60690, AT3G60800, AT3G60810, AT3G61010, AT3G61280, AT3G61310, AT3G61390,
AT3G61490, AT3G61610, AT3G61660, AT3G61670, AT3G61690, AT3G61723, AT3G61763, AT3G61770, AT3G61790, AT3G61820, AT3G61825, AT3G61898, AT3G61900, AT3G61920, AT3G61950, AT3G61960, AT3G61962, AT3G62010, AT3G62040, AT3G62050, AT3G62070, AT3G62080, AT3G62270, AT3G62380, AT3G62400,
AT3G62422, AT3G62460, AT3G62530, AT3G62790, AT3G62820, AT3G62870, AT3G62900, AT3G62930, AT3G62960, AT3G62970, AT3G63003, AT3G63006, AT3G63020, AT3G63050, AT3G63070, AT3G63240, AT3G63270, AT3G63340, AT3G63450, AT3G66652, AT4G00130, AT4G00160, AT4G00250, AT4G00270, AT4G00305,
AT4G00320, AT4G00840, AT4G00872, AT4G00880, AT4G00893, AT4G00895, AT4G00910, AT4G00960, AT4G00980, AT4G00985, AT4G01020, AT4G01090, AT4G01130, AT4G01150, AT4G01400, AT4G01410, AT4G01455, AT4G01460, AT4G01593, AT4G01600, AT4G01671, AT4G01895, AT4G01960, AT4G01985, AT4G02005,
AT4G02170, AT4G02180, AT4G02210, AT4G02220, AT4G02325, AT4G02410, AT4G02425, AT4G02480, AT4G02540, AT4G02610, AT4G02620, AT4G02630, AT4G02660, AT4G02690, AT4G02800, AT4G02860, AT4G02940, AT4G03010, AT4G03115, AT4G03120, AT4G03140, AT4G03230, AT4G03260, AT4G03370, AT4G03420,
AT4G03565, AT4G03566, AT4G03635, AT4G03827, AT4G04180, AT4G04200, AT4G04315, AT4G04320, AT4G04460, AT4G04630, AT4G04650, AT4G04670, AT4G04750, AT4G04953, AT4G04957, AT4G04960, AT4G04972, AT4G05170, AT4G05260, AT4G05497, AT4G05620, AT4G06490, AT4G06536, AT4G06599, AT4G06688,
AT4G07786, AT4G07950, AT4G08039, AT4G08160, AT4G08170, AT4G08176, AT4G08345, AT4G08395, AT4G08460, AT4G08530, AT4G08690, AT4G08730, AT4G08740, AT4G08868, AT4G08990, AT4G09070, AT4G09090, AT4G09130, AT4G09150, AT4G09160, AT4G09170, AT4G09340, AT4G09360, AT4G09462, AT4G09500,
AT4G09640, AT4G09660, AT4G09880, AT4G09950, AT4G09965, AT4G09970, AT4G10030, AT4G10130, AT4G10140, AT4G10150, AT4G10190, AT4G10260, AT4G10265, AT4G10270, AT4G10360, AT4G10390, AT4G10480, AT4G10490, AT4G10507, AT4G10613, AT4G10630, AT4G10650, AT4G10680, AT4G10730, AT4G11120,
AT4G11170, AT4G11211, AT4G11270, AT4G11320, AT4G11400, AT4G11440, AT4G11450, AT4G11521, AT4G11560, AT4G11570, AT4G11680, AT4G11690, AT4G11750, AT4G11790, AT4G11910, AT4G11950, AT4G12100, AT4G12140, AT4G12240, AT4G12360, AT4G12405, AT4G12450, AT4G12580, AT4G12690, AT4G12790,
AT4G12820, AT4G12825, AT4G12830, AT4G12840, AT4G12850, AT4G12890, AT4G12917, AT4G12950, AT4G13030, AT4G13261, AT4G13266, AT4G13330, AT4G13450, AT4G13505, AT4G13530, AT4G13580, AT4G13590, AT4G13600, AT4G13650, AT4G13720, AT4G13730, AT4G13820, AT4G13990, AT4G14020, AT4G14060,
AT4G14090, AT4G14096, AT4G14160, AT4G14165, AT4G14200, AT4G14250, AT4G14290, AT4G14300, AT4G14301, AT4G14342, AT4G14380, AT4G14403, AT4G14420, AT4G14450, AT4G14746, AT4G14820, AT4G14990, AT4G15053, AT4G15061, AT4G15140, AT4G15160, AT4G15242, AT4G15270, AT4G15420, AT4G15430,
AT4G15640, AT4G15650, AT4G15660, AT4G15670, AT4G15680, AT4G15690, AT4G15700, AT4G15720, AT4G15830, AT4G15840, AT4G16024, AT4G16050, AT4G16080, AT4G16090, AT4G16140, AT4G16141, AT4G16447, AT4G16451, AT4G16560, AT4G16580, AT4G16650, AT4G16695, AT4G16720, AT4G16748, AT4G16750,
AT4G16765, AT4G16770, AT4G16800, AT4G16807, AT4G16850, AT4G17150, AT4G17240, AT4G17245, AT4G17250, AT4G17350, AT4G17360, AT4G17370, AT4G17565, AT4G17620, AT4G17660, AT4G17720, AT4G17760, AT4G17765, AT4G17810, AT4G17900, AT4G17960, AT4G17990, AT4G17998, AT4G18150, AT4G18180,
AT4G18220, AT4G18280, AT4G18282, AT4G18340, AT4G18425, AT4G18465, AT4G18500, AT4G18520, AT4G18630, AT4G18840, AT4G18850, AT4G18950, AT4G18975, AT4G19060, AT4G19150, AT4G19160, AT4G19180, AT4G19200, AT4G19220, AT4G19380, AT4G19400, AT4G19410, AT4G19440, AT4G19460, AT4G19530,
AT4G19570, AT4G19590, AT4G19670, AT4G19740, AT4G19760, AT4G19830, AT4G19925, AT4G19940, AT4G19950, AT4G19970, AT4G20040, AT4G20095, AT4G20150, AT4G20160, AT4G20430, AT4G20760, AT4G20770, AT4G20790, AT4G20800, AT4G20930, AT4G20970, AT4G21065, AT4G21215, AT4G21240, AT4G21310,
AT4G21500, AT4G21910, AT4G21920, AT4G21970, AT4G22060, AT4G22160, AT4G22170, AT4G22212, AT4G22217, AT4G22440, AT4G22513, AT4G22560, AT4G22758, AT4G22860, AT4G22900, AT4G22980, AT4G23000, AT4G23040, AT4G23050, AT4G23110, AT4G23120, AT4G23350, AT4G23370, AT4G23380, AT4G23390,
AT4G23440, AT4G23520, AT4G23530, AT4G23610, AT4G23670, AT4G23720, AT4G23770, AT4G23870, AT4G23895, AT4G24015, AT4G24025, AT4G24030, AT4G24050, AT4G24060, AT4G24110, AT4G24175, AT4G24231, AT4G24300, AT4G24310, AT4G24420, AT4G24430, AT4G24565, AT4G24610, AT4G24710, AT4G25030,
AT4G25160, AT4G25170, AT4G25225, AT4G25330, AT4G25433, AT4G25580, AT4G25710, AT4G25719, AT4G25790, AT4G25870, AT4G25885, AT4G25980, AT4G26020, AT4G26040, AT4G26060, AT4G26130, AT4G26190, AT4G26390, AT4G26483, AT4G26490, AT4G26540, AT4G26660, AT4G26675, AT4G26701, AT4G26710,
AT4G26830, AT4G26910, AT4G26940, AT4G26950, AT4G27240, AT4G27250, AT4G27350, AT4G27360, AT4G27415, AT4G27435, AT4G27450, AT4G27480, AT4G27560, AT4G27585, AT4G27590, AT4G27595, AT4G27660, AT4G27740, AT4G27870, AT4G27885, AT4G27890, AT4G27980, AT4G28100, AT4G28140, AT4G28150,
AT4G28290, AT4G28300, AT4G28330, AT4G28430, AT4G28650, AT4G28690, AT4G28770, AT4G28775, AT4G28780, AT4G28800, AT4G28811, AT4G28815, AT4G28940, AT4G29020, AT4G29033, AT4G29035, AT4G29070, AT4G29100, AT4G29450, AT4G29560, AT4G29620, AT4G29640, AT4G29650, AT4G29654, AT4G29680,
AT4G29780, AT4G29790, AT4G29950, AT4G30020, AT4G30040, AT4G30090, AT4G30250, AT4G30330, AT4G30350, AT4G30500, AT4G30670, AT4G30770, AT4G30940, AT4G31000, AT4G31010, AT4G31030, AT4G31100, AT4G31140, AT4G31240, AT4G31248, AT4G31250, AT4G31265, AT4G31270, AT4G31280, AT4G31290,
AT4G31330, AT4G31360, AT4G31408, AT4G31410, AT4G31450, AT4G31460, AT4G31620, AT4G31630, AT4G31640, AT4G31660, AT4G31740, AT4G31830, AT4G31895, AT4G32000, AT4G32020, AT4G32105, AT4G32140, AT4G32160, AT4G32272, AT4G32330, AT4G32350, AT4G32440, AT4G32475, AT4G32480, AT4G32600,
AT4G32620, AT4G32700, AT4G32780, AT4G32785, AT4G32820, AT4G32860, AT4G32920, AT4G32990, AT4G33110, AT4G33130, AT4G33140, AT4G33160, AT4G33170, AT4G33230, AT4G33440, AT4G33590, AT4G33700, AT4G33740, AT4G33830, AT4G33870, AT4G33900, AT4G33960, AT4G33985, AT4G34220, AT4G34270,
AT4G34272, AT4G34280, AT4G34400, AT4G34480, AT4G34540, AT4G34555, AT4G34588, AT4G34630, AT4G34881, AT4G34975, AT4G35070, AT4G35110, AT4G35120, AT4G35165, AT4G35270, AT4G35320, AT4G35335, AT4G35360, AT4G35370, AT4G35380, AT4G35510, AT4G35540, AT4G35720, AT4G35733, AT4G35810,
AT4G35985, AT4G35987, AT4G36032, AT4G36052, AT4G36140, AT4G36270, AT4G36430, AT4G36460, AT4G36470, AT4G36520, AT4G36560, AT4G36580, AT4G36590, AT4G36600, AT4G36750, AT4G36840, AT4G36860, AT4G36970, AT4G36988, AT4G37022, AT4G37030, AT4G37080, AT4G37100, AT4G37110, AT4G37180,
AT4G37210, AT4G37220, AT4G37240, AT4G37250, AT4G37280, AT4G37290, AT4G37380, AT4G37510, AT4G37520, AT4G37530, AT4G37550, AT4G37660, AT4G37690, AT4G37860, AT4G37900, AT4G37950, AT4G38050, AT4G38070, AT4G38380, AT4G38480, AT4G38520, AT4G38670, AT4G38730, AT4G38780, AT4G38781,
AT4G38790, AT4G38810, AT4G38825, AT4G38980, AT4G39040, AT4G39170, AT4G39190, AT4G39240, AT4G39270, AT4G39360, AT4G39380, AT4G39470, AT4G39600, AT4G39630, AT4G39700, AT4G39720, AT4G39750, AT4G39753, AT4G39810, AT4G39820, AT4G39830, AT4G39840, AT4G39860, AT4G39865, AT4G39870,
AT4G39900, AT4G39970, AT4G40040, AT4G40045, AT4G40080, AT5G01020, AT5G01030, AT5G01050, AT5G01140, AT5G01170, AT5G01200, AT5G01250, AT5G01365, AT5G01380, AT5G01430, AT5G01440, AT5G01445, AT5G01660, AT5G01700, AT5G01720, AT5G01732, AT5G01740, AT5G01890, AT5G02330, AT5G02430,
AT5G02435, AT5G02440, AT5G02480, AT5G02550, AT5G02570, AT5G02580, AT5G02730, AT5G02760, AT5G02920, AT5G02930, AT5G02940, AT5G02950, AT5G03020, AT5G03110, AT5G03130, AT5G03180, AT5G03250, AT5G03310, AT5G03330, AT5G03380, AT5G03390, AT5G03460, AT5G03580, AT5G03590, AT5G03640,
AT5G03750, AT5G03795, AT5G03820, AT5G03830, AT5G03870, AT5G03905, AT5G03980, AT5G03990, AT5G04080, AT5G04120, AT5G04267, AT5G04310, AT5G04350, AT5G04460, AT5G04550, AT5G04680, AT5G04730, AT5G04780, AT5G04860, AT5G04885, AT5G04980, AT5G05010, AT5G05140, AT5G05190, AT5G05300,
AT5G05310, AT5G05365, AT5G05420, AT5G05657, AT5G05790, AT5G05795, AT5G05820, AT5G05830, AT5G05840, AT5G05985, AT5G06043, AT5G06120, AT5G06125, AT5G06330, AT5G06370, AT5G06380, AT5G06470, AT5G06480, AT5G06490, AT5G06610, AT5G06670, AT5G06685, AT5G06700, AT5G06810, AT5G07040,
AT5G07152, AT5G07260, AT5G07310, AT5G07322, AT5G07330, AT5G07360, AT5G07410, AT5G07475, AT5G07580, AT5G07710, AT5G07740, AT5G07790, AT5G07800, AT5G07810, AT5G07940, AT5G07980, AT5G08010, AT5G08139, AT5G08180, AT5G08350, AT5G08360, AT5G08480, AT5G08520, AT5G08670, AT5G08680,
AT5G09340, AT5G09345, AT5G09445, AT5G09460, AT5G09461, AT5G09462, AT5G09463, AT5G09630, AT5G09720, AT5G09800, AT5G09850, AT5G10020, AT5G10040, AT5G10050, AT5G10235, AT5G10278, AT5G10290, AT5G10350, AT5G10460, AT5G10560, AT5G10570, AT5G10580, AT5G10625, AT5G10650, AT5G10700,
AT5G10750, AT5G10820, AT5G10830, AT5G10890, AT5G10950, AT5G10970, AT5G10980, AT5G11020, AT5G11070, AT5G11130, AT5G11140, AT5G11360, AT5G11370, AT5G11410, AT5G11470, AT5G11475, AT5G11660, AT5G11770, AT5G11780, AT5G11850, AT5G11870, AT5G11910, AT5G11960, AT5G11970, AT5G11990,
AT5G12150, AT5G12190, AT5G12236, AT5G12310, AT5G12320, AT5G12360, AT5G12420, AT5G12460, AT5G12890, AT5G12910, AT5G12930, AT5G12970, AT5G13090, AT5G13310, AT5G13370, AT5G13410, AT5G13590, AT5G13600, AT5G13760, AT5G13770, AT5G13880, AT5G14020, AT5G14030, AT5G14210, AT5G14370,
AT5G14390, AT5G14480, AT5G14495, AT5G14500, AT5G14770, AT5G14920, AT5G14940, AT5G14970, AT5G15030, AT5G15200, AT5G15254, AT5G15260, AT5G15265, AT5G15560, AT5G15640, AT5G15660, AT5G15670, AT5G15725, AT5G15750, AT5G15790, AT5G15845, AT5G15940, AT5G15948, AT5G15950, AT5G16010,
AT5G16030, AT5G16285, AT5G16286, AT5G16360, AT5G16410, AT5G16420, AT5G16450, AT5G16460, AT5G16470, AT5G16567, AT5G16590, AT5G16610, AT5G16680, AT5G16700, AT5G16720, AT5G16870, AT5G16880, AT5G17070, AT5G17073, AT5G17080, AT5G17190, AT5G17233, AT5G17270, AT5G17470, AT5G17570,
AT5G17630, AT5G17730, AT5G17840, AT5G17847, AT5G17850, AT5G17960, AT5G17980, AT5G18130, AT5G18160, AT5G18230, AT5G18245, AT5G18260, AT5G18310, AT5G18403, AT5G18420, AT5G18460, AT5G18500, AT5G18550, AT5G18600, AT5G18650, AT5G18720, AT5G18840, AT5G18950, AT5G18980, AT5G18990,
AT5G19060, AT5G19120, AT5G19130, AT5G19172, AT5G19175, AT5G19257, AT5G19700, AT5G19740, AT5G19870, AT5G19875, AT5G19900, AT5G19950, AT5G19960, AT5G20045, AT5G20100, AT5G20120, AT5G20440, AT5G20500, AT5G20600, AT5G20610, AT5G20700, AT5G20810, AT5G20820, AT5G20840, AT5G20860,
AT5G20885, AT5G20940, AT5G21030, AT5G21090, AT5G21222, AT5G21910, AT5G21970, AT5G22090, AT5G22140, AT5G22150, AT5G22210, AT5G22310, AT5G22430, AT5G22530, AT5G22540, AT5G22550, AT5G22560, AT5G22600, AT5G22780, AT5G22810, AT5G22850, AT5G22930, AT5G22990, AT5G23027, AT5G23130,
AT5G23170, AT5G23240, AT5G23280, AT5G23350, AT5G23360, AT5G23370, AT5G23390, AT5G23400, AT5G23405, AT5G23460, AT5G23480, AT5G23680, AT5G23690, AT5G23760, AT5G23830, AT5G23850, AT5G23890, AT5G23910, AT5G24000, AT5G24010, AT5G24130, AT5G24165, AT5G24190, AT5G24200, AT5G24220,
AT5G24230, AT5G24240, AT5G24250, AT5G24390, AT5G24430, AT5G24460, AT5G24570, AT5G24600, AT5G24620, AT5G24680, AT5G24750, AT5G24760, AT5G24940, AT5G25050, AT5G25240, AT5G25265, AT5G25280, AT5G25310, AT5G25360, AT5G25410, AT5G25475, AT5G25590, AT5G25840, AT5G25960, AT5G25970,
AT5G26080, AT5G26090, AT5G26280, AT5G26300, AT5G26330, AT5G26620, AT5G26630, AT5G26680, AT5G26710, AT5G26730, AT5G26740, AT5G26770, AT5G26800, AT5G26848, AT5G26912, AT5G27220, AT5G27530, AT5G27820, AT5G28000, AT5G28010, AT5G28040, AT5G28160, AT5G28237, AT5G28400, AT5G28491,
AT5G28690, AT5G29054, AT5G29613, AT5G33330, AT5G33370, AT5G34930, AT5G35110, AT5G35160, AT5G35430, AT5G35475, AT5G35525, AT5G35526, AT5G35580, AT5G35610, AT5G35940, AT5G35950, AT5G36001, AT5G36190, AT5G36200, AT5G36260, AT5G36925, AT5G37160, AT5G37250, AT5G37310, AT5G37380,
AT5G37474, AT5G37478, AT5G37520, AT5G37530, AT5G37560, AT5G37740, AT5G37790, AT5G37840, AT5G37860, AT5G37900, AT5G38070, AT5G38080, AT5G38155, AT5G38160, AT5G38170, AT5G38195, AT5G38200, AT5G38210, AT5G38212, AT5G38270, AT5G38310, AT5G38350, AT5G38510, AT5G38520, AT5G38570,
AT5G38620, AT5G38650, AT5G38690, AT5G38760, AT5G38780, AT5G38790, AT5G38820, AT5G38895, AT5G38960, AT5G39230, AT5G39250, AT5G39380, AT5G39410, AT5G39471, AT5G39580, AT5G39581, AT5G39645, AT5G39770, AT5G39785, AT5G39850, AT5G40150, AT5G40155, AT5G40250, AT5G40270, AT5G40348,
AT5G40400, AT5G40470, AT5G40540, AT5G40600, AT5G40630, AT5G40640, AT5G40680, AT5G40700, AT5G40710, AT5G40720, AT5G40855, AT5G40860, AT5G40960, AT5G40970, AT5G40980, AT5G41050, AT5G41060, AT5G41100, AT5G41110, AT5G41140, AT5G41180, AT5G41250, AT5G41380, AT5G41450, AT5G41470,
AT5G41580, AT5G41605, AT5G41612, AT5G41620, AT5G41685, AT5G41720, AT5G41730, AT5G41740, AT5G41750, AT5G41760, AT5G41960, AT5G41970, AT5G42053, AT5G42146, AT5G42200, AT5G42203, AT5G42232, AT5G42235, AT5G42250, AT5G42360, AT5G42370, AT5G42405, AT5G42420, AT5G42430, AT5G42504,
AT5G42570, AT5G42640, AT5G42660, AT5G42720, AT5G42860, AT5G42905, AT5G42940, AT5G42950, AT5G43000, AT5G43200, AT5G43210, AT5G43230, AT5G43390, AT5G43535, AT5G43540, AT5G43680, AT5G43695, AT5G43745, AT5G43790, AT5G43910, AT5G43960, AT5G44080, AT5G44090, AT5G44150, AT5G44260,
AT5G44265, AT5G44306, AT5G44350, AT5G44490, AT5G44565, AT5G44568, AT5G44569, AT5G44578, AT5G44580, AT5G44582, AT5G44705, AT5G44720, AT5G44770, AT5G44894, AT5G44910, AT5G44940, AT5G44960, AT5G44973, AT5G45000, AT5G45120, AT5G45190, AT5G45200, AT5G45275, AT5G45280, AT5G45310,
AT5G45320, AT5G45540, AT5G45560, AT5G45690, AT5G45700, AT5G45720, AT5G45740, AT5G45745, AT5G45850, AT5G45910, AT5G45920, AT5G45973, AT5G46010, AT5G46025, AT5G46070, AT5G46080, AT5G46140, AT5G46200, AT5G46300, AT5G46420, AT5G46500, AT5G46595, AT5G46710, AT5G46770, AT5G46780,
AT5G46810, AT5G46850, AT5G46871, AT5G46874, AT5G46910, AT5G46920, AT5G46960, AT5G47000, AT5G47060, AT5G47130, AT5G47150, AT5G47160, AT5G47170, AT5G47180, AT5G47190, AT5G47210, AT5G47430, AT5G47435, AT5G47510, AT5G47540, AT5G47550, AT5G47610, AT5G47635, AT5G47730, AT5G47740

Regulon: dof24 binding targets
Family: C2C2dof
GEO sample: GSM1925199
